GO0008023 transcription elongation factor complex
Homo sapiens, miEAA, miRWalk GO mature

microRNAs (21):
hsa-miR-1-3p, hsa-miR-296-3p, hsa-miR-146a-5p, hsa-miR-375-3p, hsa-miR-92a-3p, hsa-miR-193b-3p, hsa-let-7f-5p, hsa-miR-16-5p, hsa-miR-183-5p, hsa-miR-484, hsa-miR-18a-5p, hsa-miR-93-3p, hsa-miR-24-3p, hsa-miR-769-3p, hsa-miR-26b-5p, hsa-miR-320b, hsa-miR-17-5p, hsa-miR-215-5p, hsa-miR-124-3p, hsa-miR-192-5p, hsa-miR-342-5p
